Organism: Homo sapiens
Source: ChEA3 tissue library, upper GI
Content: genes co-expressed with the factor in samples of this tissue

Co-expressed genes (300):
ABLIM3, PABPC1P12, CEACAMP10, EPHA8, RP11-364M6.1, VPS37C, KIF9, CIMIP2C, FUT2, PDE6D, HNRNPKP3, STEAP2, CCP110, DASS-23B5.1, SDSL, MBNL3, SIRT5, LRRC63, IL1RN, EVPL, SLC10A5, HENMT1, RP1-152L7.5, TSSC2, MUC21,
ARL4C, NCCRP1, LL0XNC01-131B10.2, IVL, A2ML1, IL36R, GRHL1, TGM3, RHCG, CYSRT1, MAL, ADH7, SBSN, KRT4, TMPRSS11D, KRT78, PTK6, CEP20, ALG2, RBKS, PRSS27, KRT13, PGLYRP3, ENTPD1, CRYBG2,
VSIG10L, CNFN, KLK11, PPL, GJB4, AFF1, S100A9, SERPINB13, GRHL3, GJB6, SCNN1B, RRP9, RFX8, CSTA, GBP6, S100A14, MAB21L4, SLAMF6P1, METAP1, TRIM29, ADGRF4, PADI1, CRNN, RAPGEFL1, LYPD3,
TMPRSS11E, LYNX1, SLC52A1, NAIF1, TGM1, EPS8L1, OR7E36P, S100A8, SPRR1A, KLF8, DUOXA1, LETM1, TMPRSS11A, ENDOU, SPRR2A, RP1-20N18.4, SERPINB1, MTERF1, SYT9, XG, C15orf62, DAPP1, EMP1, NIBAN2, TSPAN13,
SPINK5, SULT2B1, KLK13, CRYBG1, CERS3, HOPX, MXD1, DSG1, GJB2, ECM1, EPHA1, CSTB, RSU1, NECTIN4, NOL3, EIF1AD, DGKA, ZNF750, CAPN14, MPZL2, GNA15, TRIM54, ARMH1, UGT1A7, RP11-81M19.3,
CFAP46, IL36A, S100A16, RP11-757O6.6, ALS2CL, PTPRT, TMPRSS11B, ANXA1, SCEL, PRRG4, RP11-927P21.4, SLURP1, MINDY2, SLC25A1, EID3, RPS23P8, CUL3, KRT16P3, TTC9, DSG3, SDR16C5, SNX16, KRT33A, SYTL1, SYT8,
PLEKHN1, KLK12, LYPD6B, SPRR3, C6orf132, ARHGAP40, KRT15, TXNDC9, OTOP3, LGALS7B, DUOX1, FABP12, CLCA4, DUSP14, CA12, PRDM1, HOMER1, TTC22, KRT35, EHF, GPR15LG, SLC6A1, DIO2, TCF20, GLTP,
SUSD4, DSC2, DAPL1, SFN, IPPK, CD1A, SERPINB3, BBS5, SDR9C7, SPRR2D, TMEM184A, HES6, CYC1, KLK8, KRT16P1, PPP1R13L, ABLIM1, CEACAM7, PNLIPRP3, SPNS2, RASSF5, CRABP2, BBOX1, GSDMC, PRELID3B,
CD207, AC087651.1, EPGN, EVPLL, SLC51A, PI3, SH3BGRL2, DBNL, SERPINB11, POLR2MP1, ARHGAP27, ZNF185, EPS8L2, RHOV, FABP5, IL17RE, SPTA1, PERP, CALML5, RASAL1, STAM2, LTB4R, TUBGCP2, KRT32, CEACAM1,
TMEM154, PLEKHM1, SPRR1B, CWH43, DSC3, CDH12, SPTBN5, LNX1, STRN, PATL2, NOD2, EPHA2, ACY1, NECTIN2, BCAP31P2, SLC39A2, S100A2, SACK1C, TMEM79, SLC11A2, ANKRD30B, ERO1A, PCYT2, IL36B, PRSS8,
CALML4, TLR3, CTNNBL1, CRCT1, KLK7, PGD, GYS2, TPD52L1, TRIP10, AQP3, CRISP3, RP11-343H5.4, ALOX15B, MPZL3, CYP4F35P, DEFB1, SEL1L2, ITPKC, SPRR2E, FAF2, SEMA4B, CIAO2AP2, EML3, SPTBN2, KRTAP3-2,
CLTB, TIAM1, UQCC5, PROM2, DHCR7, SERPINB12, ARHGEF4, CYP4F22, NLRX1, RPL7P53, ZNF812P, BCAP31P1, AC016909.2, NECTIN1, LIPM, UNC93A, AC005722.4, FABP5P7, PKP1, RAB10, RELCH, FAT2, RPL39P5, ALDH3A1, RP5-1065J22.2

Transcription factor: BARX2 (BARX homeobox 2)
